microRNA set: RP11-649G15.2
Species: Homo sapiens
Database: miEAA, NPInter mature

microRNAs (8):
hsa-miR-15b-5p hsa-miR-16-1-3p hsa-miR-195-3p hsa-miR-34a-3p hsa-miR-424-5p hsa-miR-497-3p hsa-miR-503-3p hsa-miR-613
